Organism: Mus musculus
Source: miEAA, miRBase Cluster precursor

microRNAs (2):
- mmu-mir-1191b
- mmu-mir-6913

microRNA set: chr10 81386347 81416297
